Organism: Rattus norvegicus
Source: Alliance of Genome Resources disease annotations
Evidence codes: IAGP association of genotype and phenotype; IDA direct assay; IEA electronic annotation; IEP expression pattern; IMP mutant phenotype

Associated genes (59):
- Adh5 (alcohol dehydrogenase 5 (class III), chi polypeptide): marker, IEP PMID:19806079
- Il1a (interleukin 1 alpha): marker, IEP PMID:19535096
- Nr1h4 (nuclear receptor subfamily 1, group H, member 4): marker, IEP PMID:30223280; IEP PMID:30077711; IEP PMID:30061734; 2 more
- Pdgfb (platelet derived growth factor subunit B): marker, IEP PMID:10424289
- Vps18 (VPS18 core subunit of CORVET and HOPS complexes): implicated via orthology, IEA based on vps18 (Dre)
- Igf1 (insulin-like growth factor 1): marker, IEP PMID:18607346
- Cyp3a23-3a1 (cytochrome P450, family 3, subfamily a, polypeptide 23-polypeptide 1): marker, IEP PMID:29204052
- Cxcl10 (C-X-C motif chemokine ligand 10): marker via orthology, IEA based on CXCL10 (Hsa)
- Eng (endoglin): marker, IEP PMID:21146604
- Otc (ornithine transcarbamylase): marker, IEP PMID:15916970
- Ace (angiotensin I converting enzyme): marker, IEP PMID:30458228
- Vps33b (VPS33B, late endosome and lysosome associated): implicated via orthology, IEA based on VPS33B (Hsa)
- Cp (ceruloplasmin): marker via orthology, IEA based on CP (Hsa)
- Aldh1l1 (aldehyde dehydrogenase 1 family, member L1): marker, IEP PMID:30223280
- Abcb1b (ATP-binding cassette, sub-family B member 1B): marker, IEP PMID:11680581
- Timp1 (TIMP metallopeptidase inhibitor 1): marker, IEP PMID:8707259
- Il4 (interleukin 4): marker, IEP PMID:20031157
- Pygm (glycogen phosphorylase, muscle associated): implicated, IDA PMID:11804660
- Cftr (CF transmembrane conductance regulator): marker, IEP PMID:15605366
- Slco1a4 (solute carrier organic anion transporter family, member 1a4): marker, IEP PMID:27090119
- Gstp1 (glutathione S-transferase pi 1): marker, IEP PMID:23960717
- Tjp1 (tight junction protein 1): marker, IEP PMID:18197414
- Alb (albumin): marker via orthology, IEA based on ALB (Hsa)
- Mmp2 (matrix metallopeptidase 2): marker, IEP PMID:21274875
- Utp4 (UTP4 small subunit processome component): implicated via orthology, IEA based on UTP4 (Hsa)
- Nos3 (nitric oxide synthase 3): marker, IEP PMID:11352814
- Cyp7a1 (cytochrome P450 family 7 subfamily A member 1): marker, IEP PMID:29655695
- Col1a1 (collagen type I alpha 1 chain): marker, IEP PMID:22824087 | implicated, IDA PMID:21274875
- Hp (haptoglobin): marker, IEP PMID:12940443
- Cd44 (CD44 molecule): marker, IEP PMID:16804311
- Abcc4 (ATP binding cassette subfamily C member 4): marker, IEP PMID:15030973; IEP PMID:30223280
- Clock (clock circadian regulator): marker, IEP PMID:21757639
- Abcg8 (ATP binding cassette subfamily G member 8): marker, IEP PMID:16764892
- Nr1i3 (nuclear receptor subfamily 1, group I, member 3): marker, IEP PMID:29204052
- Cyp3a2 (cytochrome P450, family 3, subfamily a, polypeptide 2): marker, IEP PMID:29204052
- Abcc3 (ATP binding cassette subfamily C member 3): marker, IEP PMID:23486593; IEP PMID:18096675
- Cd14 (CD14 molecule): marker, IEP PMID:22511970
- Prkaa1 (protein kinase AMP-activated catalytic subunit alpha 1): marker, IEP PMID:27090119
- Lamp2 (lysosome associated membrane protein 2): implicated, IMP (Lamp2<em1>) PMID:28124283; IMP PMID:28124283
- Gstm1 (glutathione S-transferase mu 1): implicated, IDA PMID:25932098
- Bmal1 (basic helix-loop-helix ARNT like 1): marker, IEP PMID:21757639
- Slc10a1 (solute carrier family 10 member 1): marker, IEP PMID:27090119; IEP PMID:29655695
- Abcb11 (ATP binding cassette subfamily B member 11): implicated, IDA PMID:12702498 | marker, IEP PMID:27090119; IEP PMID:29087027
- Nr1i2 (nuclear receptor subfamily 1, group I, member 2): marker, IEP PMID:29204052
- G6pd (glucose-6-phosphate dehydrogenase): marker, IEP PMID:18802767
- Adamts13 (ADAM metallopeptidase with thrombospondin type 1 motif, 13): marker, IEP PMID:19652891
- Abcg5 (ATP binding cassette subfamily G member 5): marker, IEP PMID:16764892
- Slco1b2 (solute carrier organic anion transporter family member 1B2): marker, IEP PMID:17916651
- Cat (catalase): implicated, IDA PMID:21339256
- Unc45a (unc-45 myosin chaperone A): implicated via orthology, IEA based on UNC45A (Hsa)
- Abcc2 (ATP binding cassette subfamily C member 2): marker, IEP PMID:16037978; IEP PMID:15057744; IEP PMID:27090119 | implicated, IAGP PMID:12702498; IMP PMID:17009103 | marker via orthology, IEA based on ABCC2 (Hsa)
- Xdh (xanthine dehydrogenase): marker, IEP PMID:10898233
- Apoe (apolipoprotein E): marker via orthology, IEA based on APOE (Hsa)
- Nqo1 (NAD(P)H quinone dehydrogenase 1): marker, IEP PMID:28337145
- Id1 (inhibitor of DNA binding 1): marker, IEP PMID:16628634
- Maob (monoamine oxidase B): marker, IEP PMID:18802767
- Abcb4 (ATP binding cassette subfamily B member 4): marker, IEP PMID:11680581 | implicated via orthology, IEA based on ABCB4 (Hsa), Abcb4 (Mmu)
- Arg1 (arginase 1): marker, IEP PMID:15916970
- Apoc3 (apolipoprotein C3): marker, IEP PMID:17201892

Further genes annotated to more specific terms (163):
Abca1, Abcd3, Ace2, Acox2, Add2, Add3, Adipoq, Adm, Agt, Akp3, Akr1d1, Alpi, Alpl, Alpp, Amacr, Ank1, Aqp4, Atp10a, Atp10b, Atp10d, Atp8b1, Atp8b2, Atp8b3, Atp8b4, Atp8b5,
Bcs1l, Ca1, Ca2, Cc2d2a, Ccl2, Ccl5, Ccn2, Cd68, Cdkn1a, Cenpb, Cfh, Cpeb1, Cpeb4, Crh, Ctla4, Cxcl2, Cyp27a1, Cyp7b1, Cyp8b1, Dag1, Dlk1, Dnase1, Entpd1, Entpd2, Epb42,
Fas, Foxp3, Gch1, Ggt1, Gjb1, Gjb2, Gli2, Gpt, Hamp, Hdac3, Hhip, Hmgb1, Hmgcs2, Hmox1, Hnf1a, Hsd3b7, Icam1, Ifng, Il10, Il10ra, Il12a, Il12rb1, Il17f, Il18, Il1b,
Il6, Irf5, Jag1, Jak2, Kif12, Klf1, Krt18, Lbp, Lbr, Lep, Lepr, Lgals1, Ltc4s, Map3k14, Mas1, Mir145, Mir155, Mir21, Mir223, Mmp13, Mmp3, Mmp9, Msn, Muc2, Myo5b,
Nfe2l2, Nos2, Notch2, Nr0b2, Nr3c1, Nup62, Oprm1, Pcna, Pde5a, Pdgfrb, Ppargc1a, Pskh1, Pten, Ptn, Rela, Ren, Rhoa, Rock2, Rpgrip1l, Rps6kb1, RT1-Ba, Sell, Sema7a, Setd7, Shh,
Slc22a1, Slc22a2, Slc25a12, Slc25a13, Slc25a18, Slc4a1, Slc4a10, Slc4a11, Slc4a2, Slc4a3, Slc4a4, Slc4a5, Slc4a7, Slc4a8, Slc4a9, Slc51a, Slco1a1, Slco1c1, Sod2, Sox17, Spint1, Spint2, Spp1, Spta1, Sptb,
Stat4, Tgfb1, Tjp2, Tlr9, Tmem67, Tnf, Ucp2, Usp53, Vdr, Vegfa, Vipas39, Zc3h12a, Zfyve19

Disease: cholestasis
A bile duct disease that is characterized by where bile cannot flow from the liver to the duodenum.
Identifier: DOID:13580
Synonyms: bile duct obstruction; bile duct obstructions; bile occlusion; Biliary Stases; biliary stasis; cholestases
Parent terms: is a bile duct disease
Child terms with annotated genes: congenital bile acid synthesis defect (6); ARC syndrome (2); GRACILE syndrome (1); COACH syndrome (3); obstructive jaundice (27); biliary atresia (17); extrahepatic cholestasis (20); intrahepatic cholestasis (114)
